Structure: haltere
Species: Drosophila melanogaster
Database: Alliance of Genome Resources curated wild-type expression
Description: Paired dorsal 'appendage' of the adult mesothoracic segment. It is a freely movable, capitate stalk. It develops from the dorsal mesothoracic disc. It is used for flight balance.
Identifier: FBbt:00004783
Parent terms: is a appendage; is a ventral ectoderm derivative; part of adult metathoracic segment; part of adult external thorax
Child terms with annotated genes: haltere sensillum (4); capitellum (3); haltere pedicel (3); scabellum (5)

Genes expressed here (6):
- alphaTub84B (alpha-Tubulin at 84B): (adult stage, in situ reporter) PMID:8065369
- mir-263b (mir-263b stem loop): (adult stage, RNA in situ) PMID:18184361
- nocte (no circadian temperature entrainment): (adult stage, in situ reporter) PMID:19874792
- nompC (no mechanoreceptor potential C): (adult stage, in situ reporter) PMID:20696376; (pharate adult stage, RNA in situ) PMID:10744543
- pain (painless): (adult stage, in situ reporter) PMID:22073144
- pdm2 (POU domain protein 2): (P-stage, in situ reporter) PMID:24746817

Further genes annotated to more specific terms (8):
ds, ato, Piezo, fru, Ten-m, smid, nan, per
